Cell type: Cycling cell, Skin
Species: Homo sapiens
Database: CellMarker 2.0
Papers: Hair-bearing human skin generated entirely from pluripotent stem cells. Nature 2020 (PMID 32494013)
Tissue: Skin
Condition: normal

Marker genes (1):
- MKI67 (marker of proliferation Ki-67): experiment (PMID 32494013)
